ligand-activated transcription factor activity
Mus musculus, miEAA, miRPathDB GO Molecular function mature

microRNAs (2):
- mmu-miR-503-5p
- mmu-miR-664-3p
